Relations of Homo sapiens CAPN2 in curated interaction databases, through Pathway Commons

CAPN2 interacts with ACTN1 (BioGRID) [PMID 35831314]; AFG2B (BioGRID) [PMID 33961781]; ALDH7A1 (BioGRID) [PMID 22863883]; ASNS (BioGRID) [PMID 22863883]; ATG5 (BioGRID) [PMID 16998475]; ATIC (BioGRID) [PMID 22863883]; ATXN3 (BioGRID) [PMID 27731380, 28334907]; B3GNT2 (IntAct/BioGRID) [PMID 26186194, 28514442, 33961781]; BCCIP (BioGRID) [PMID 35831314]; BCL2 (BioGRID) [PMID 12000759]; BICD2 (BioGRID) [PMID 35831314]; BID (BioGRID) [PMID 12000759]; BRD4 (BioGRID) [PMID 32416067]; C9orf78 (BioGRID) [PMID 35241646]; CAPN1 (IntAct/BioGRID) [PMID 28514442, 33961781]; CAPNS1 (BIND/IntAct/BioGRID) [PMID 10639123, 11517928, 11673052, 18519038, 33961781, 35831314]; CAPNS2 (HPRD) [PMID 11853546]; CASP6 (IntAct) [PMID 32814053]; CASP9 (HPRD) [PMID 10671558]; CAST (IntAct/BioGRID) [PMID 18519038, 33961781]; CAV1 (IntAct/BioGRID) [PMID 31980649]; CCNF (BioGRID) [PMID 36114006]; CCZ1 (BioGRID) [PMID 33961781]; CCZ1B (BioGRID) [PMID 33961781]; CD109 (BioGRID) [PMID 33961781].
CAPN2 interacts with CEBPA (BioGRID) [PMID 18239623]; CFAP410 (BioGRID) [PMID 33961781]; CFTR (IntAct/BioGRID) [PMID 26618866, 29924966, 31324722, 36012204]; CHD4 (BioGRID) [PMID 35831314]; CHORDC1 (IntAct/BioGRID) [PMID 26496610]; COPB1 (BioGRID) [PMID 35831314]; COPS5 (BioGRID) [PMID 31950832]; CSTF2T (BioGRID) [PMID 33961781]; CTH (BioGRID) [PMID 22863883]; DCP2 (BioGRID) [PMID 24778252]; DIAPH3 (BioGRID) [PMID 33961781]; DMWD (BioGRID) [PMID 33961781]; DNASE2B (BioGRID) [PMID 26186194]; DOCK7 (BioGRID) [PMID 33961781]; DUSP19 (BioGRID) [PMID 27432908]; DUSP28 (BioGRID) [PMID 28675297]; DUX4 (IntAct/BioGRID) [PMID 26816005]; DYRK1A (BioGRID) [PMID 30979931, 31024071]; ECT2 (BioGRID) [PMID 22990118]; EFTUD2 (BioGRID) [PMID 28515276]; EGLN3 (BioGRID) [PMID 26972000]; EIF2AK4 (BioGRID) [PMID 33961781]; EIF3G (BioGRID) [PMID 35831314]; ENG (IntAct/BioGRID) [PMID 31540324]; ERCC6L (BioGRID) [PMID 33961781].
CAPN2 interacts with F2RL1 (HPRD) [PMID 10978167]; FAM9C (BioGRID) [PMID 33961781]; FBXL12 (BioGRID) [PMID 26124079]; FMN2 (BioGRID) [PMID 33961781]; FNTA (BioGRID) [PMID 33961781]; FNTB (BioGRID) [PMID 33961781]; GAS2 (HPRD) [PMID 11387205]; GMDS (BioGRID) [PMID 22863883]; GNS (IntAct/BioGRID) [PMID 28514442]; GRK2 (HPRD) [PMID 12130691]; GSK3B (BioGRID) [PMID 30711629]; HK1 (BioGRID) [PMID 22863883]; HNRNPA1 (BioGRID) [PMID 17643375]; HSP90B1 (BioGRID) [PMID 35831314]; HSPA1A (BioGRID) [PMID 32687490]; HSPA1B (BioGRID) [PMID 32687490]; HSPA7 (BioGRID) [PMID 32687490]; HSPA8 (BioGRID) [PMID 32687490]; HTRA4 (IntAct/BioGRID) [PMID 31470122]; IMMP2L (IntAct/BioGRID) [PMID 31617661]; JAK3 (IntAct/BioGRID) [PMID 26496610]; KNG1 (HPRD) [PMID 3038169]; LACTB (IntAct/BioGRID) [PMID 31617661]; LAMP2 (IntAct) [PMID 32814053]; LMBR1L (BioGRID) [PMID 31073040].
CAPN2 interacts with LOXL2 (IntAct) [PMID 31911079]; LRRK2 (IntAct) [PMID 31046837]; LSP1 (IntAct/BioGRID) [PMID 28514442, 33961781]; LZTR1 (BioGRID) [PMID 33961781]; MALAT1 (BioGRID) [PMID 28973437]; MAN2A2 (BioGRID) [PMID 26344197]; MAPK1 (BioGRID) [PMID 14993287]; MAPT (IntAct/BioGRID) [PMID 14993287, 35063084]; MCM8 (BioGRID) [PMID 33961781]; MKS1 (BioGRID) [PMID 33961781]; MSN (BioGRID) [PMID 22863883]; MTDH (BioGRID) [PMID 22199357]; MTO1 (BioGRID) [PMID 33961781]; MYC (BioGRID) [PMID 29467282]; MYO9A (BioGRID) [PMID 33961781]; NAE1 (BioGRID) [PMID 22863883]; NFKBIA (HPRD) [PMID 9873017]; NMT1 (IntAct/HPRD) [PMID 16530191]; NPRL3 (BioGRID) [PMID 33961781]; NSFL1C (BioGRID) [PMID 22863883]; NTRK1 (BioGRID) [PMID 25921289]; NUDCD1 (IntAct) [PMID 29021621]; NUPR1 (IntAct) [PMID 32814053]; OFD1 (BioGRID) [PMID 33961781]; P4HB (IntAct) [PMID 32814053].
CAPN2 interacts with PAFAH1B1 (BioGRID) [PMID 22863883]; PAPSS1 (BioGRID) [PMID 22863883]; PARP1 (BioGRID) [PMID 35013556]; PBXIP1 (BioGRID) [PMID 25486428]; PCYT2 (BioGRID) [PMID 22863883]; PDIA4 (BioGRID) [PMID 22863883]; PIK3C2A (BioGRID) [PMID 33961781]; PIP5K1A (BioGRID) [PMID 33961781]; PLK1 (BioGRID) [PMID 25659891]; PLP1 (IntAct) [PMID 32814053]; PLPBP (BioGRID) [PMID 22863883]; PMS1 (BioGRID) [PMID 33961781]; POLR3A (BioGRID) [PMID 33961781]; PPIP5K2 (BioGRID) [PMID 33961781]; PRKN (BioGRID) [PMID 35256949, 35509820]; PRPF40A (IntAct) [PMID 32814053]; PSG8 (IntAct/BioGRID) [PMID 28514442]; PSMA1 (BioGRID) [PMID 35831314]; PTMA (BioGRID) [PMID 22863883]; PTP4A2 (BioGRID) [PMID 28675297]; PTPN1 (IntAct/HPRD) [PMID 9407132]; PTPRN (BioGRID) [PMID 11483505]; RAN (IntAct) [PMID 32814053]; RBM8A (BioGRID) [PMID 35831314]; RPL23 (BioGRID) [PMID 33961781].
CAPN2 interacts with RUFY1 (BioGRID) [PMID 36282215]; SMG8 (BioGRID) [PMID 33961781]; SNRPE (BioGRID) [PMID 22863883]; SOX2 (IntAct/BioGRID) [PMID 23667531]; SPANXN4 (BioGRID) [PMID 33961781]; SPTAN1 (BioGRID) [PMID 35831314]; SSU72 (BioGRID) [PMID 35831314]; STAT2 (BioGRID) [PMID 33961781]; STK26 (BioGRID) [PMID 22863883]; STUB1 (BioGRID) [PMID 29511337]; SUMO1 (IntAct) [PMID 23395904]; TASOR (BioGRID) [PMID 33961781]; TATDN1 (BioGRID) [PMID 22863883]; TBCD (BioGRID) [PMID 35831314]; TEDC1 (BioGRID) [PMID 33961781]; TNS1 (IntAct/HPRD) [PMID 11023826]; TOP2A (BioGRID) [PMID 33961781]; TPM4 (BioGRID) [PMID 35831314]; TRIM67 (BioGRID) [PMID 36215168]; TUBA1B (BioGRID) [PMID 35831314]; TUBB2A (BioGRID) [PMID 22863883]; TUFM (BioGRID) [PMID 22863883]; TUT4 (BioGRID) [PMID 33961781]; TWF2 (BioGRID) [PMID 22863883]; UBA3 (BioGRID) [PMID 22863883].
CAPN2 interacts with UBE2I (BioGRID) [PMID 23395904]; UBXN1 (BioGRID) [PMID 22863883]; USP54 (BioGRID) [PMID 33961781]; VIRMA (BioGRID) [PMID 29507755]; WDR36 (BioGRID) [PMID 33961781]; WDR37 (BioGRID) [PMID 33961781]; XPO1 (BioGRID) [PMID 22863883]; YWHAE (BioGRID) [PMID 22863883]; ZDHHC17 (IntAct/BioGRID) [PMID 24705354]; ZFYVE21 (BioGRID) [PMID 20890123]; ZRANB1 (BioGRID) [PMID 33853758].
CAPN2 is in a complex with CAPNS1 (IntAct) [PMID 9271093, 10639123, 14681455, 21849499, 21864727, 22711986].